myopathy, congenital, progressive, with scoliosis
Homo sapiens, GenCC gene-disease validity submissions

Identifier: MONDO:0032821

Genes (1):
- PAX7 (paired box 7): limited (autosomal recessive, Ambry Genetics); moderate (autosomal recessive, Illumina) PMID:11030621 PMID:24065826; strong (autosomal recessive, Labcorp Genetics (formerly Invitae)) PMID:31092906; strong (autosomal recessive, PanelApp Australia) PMID:8631261 PMID:11030621
